# response to L-cysteine

Organism: Rattus norvegicus
Source: Gene Ontology annotations
Aspect: biological process
Evidence codes: IDA direct assay

Any process that results in a change in state or activity of a cell or an organism (in terms of movement, secretion, enzyme production, gene expression, etc.) as a result of a L-cysteine stimulus.

Genes annotated directly (1):
- Gmps (guanosine monophosphate synthase): involved in, IDA PMID:2347042

Identifier: GO:1901367
Parent terms: is a response to amino acid; is a response to nitrogen compound; is a response to oxygen-containing compound
